Organism: Bos taurus
Source: Gene Ontology annotations
Aspect: molecular function
Evidence codes: IEA electronic annotation

Genes annotated directly (1):
- PGM2 (phosphoglucomutase 2): enables, IEA

GO term: phosphopentomutase activity
Catalysis of the reaction: D-ribose 1-phosphate = D-ribose 5-phosphate. Also converts 2-deoxy-alpha-D-ribose 1-phosphate into 2-deoxy-D-ribose 5-phosphate.
Identifier: GO:0008973
Parent terms: is a intramolecular phosphotransferase activity
